# caudal fin morphogenesis

Organism: Danio rerio
Source: Gene Ontology annotations
Aspect: biological process
Evidence codes: IGI genetic interaction; IMP mutant phenotype

The process in which the anatomical structures of the caudal fin are generated and organized. A caudal fin is an unpaired medial fin mounted at the caudal end of the fish, and is the main fin used for propulsion.

Genes annotated directly (6):
- chrd (chordin): acts upstream of or within, IMP PMID:15604098
- megf6a (multiple EGF-like-domains 6a): acts upstream of or within, IGI with ZFIN:ZDB-CRISPR-211022-2, ZFIN:ZDB-CRISPR-211022-3, ZFIN:ZDB-GENO-211028-6 PMID:33026655
- smo (smoothened, frizzled class receptor): acts upstream of or within, IMP PMID:17597528
- gja1b (gap junction protein alpha 1b): acts upstream of or within, IMP PMID:15649473
- shha (sonic hedgehog signaling molecule a): acts upstream of or within, IMP PMID:17597528
- megf6b (multiple EGF-like-domains 6b): acts upstream of or within, IGI with ZFIN:ZDB-CRISPR-211022-2, ZFIN:ZDB-CRISPR-211022-3, ZFIN:ZDB-GENO-211028-6 PMID:33026655

Further genes annotated to more specific terms (2):
- tll1 (tolloid-like 1)
- acvr1l (activin A receptor, type 1 like)

Identifier: GO:0035143
Parent terms: is a medial fin morphogenesis; part of caudal fin development
Child terms with annotated genes: embryonic caudal fin morphogenesis (2)
